# bortezomib

Organism: Homo sapiens
Source: Harmonizome dataset CTD Gene-Chemical Interactions
Set type: chemical
Association: gene-chemical associations by manual literature curation
Measurement: association by literature curation

Genes (245):
EIF2AK3, WT1, EDN1, HTRA2, STAT6, CYP2C9, ERCC3, SULT4A1, MBD6, RDM1, LMNA, IL10, DCK, MUTYH, FASLG, CASP4, GSK3A, TRERF1, MAPK9, CYP1A2, CCL3, CASP2, TCF7L1, CYP2D6, CYP3A4,
FAS, TSPO, STAT3, ATF2, CD27, LEPR, HMOX1, MAPK10, CA9, CYP4F12, IGF1R, CHEK1, PPARGC1A, CSF2, MAPK8, RELA, MKI67, ARVCF, RAF1, MCL1, NFKBIE, GAD1, CRKL, BRCA1, PARP2,
XIAP, ABCC3, HELQ, MMP9, ABCC1, CEBPB, GSK3B, PARP1, AKR1B1, MAP2K4, SFN, SPHK1, ATF4, VWF, DBH, TAP2, ABL1, HSPA1B, BCL2A1, H2AX, BIK, BIRC2, JUN, ATG5, MSH6,
MTR, PRKCD, IL18, IL3, TICRR, BIRC3, SERPINB2, AIFM1, STS, FMO2, PPP1R15A, SELP, B2M, GPANK1, MPZ, SRD5A1, LSM1, MRE11, CXCL2, CEBPA, TP53, LYN, EIF2A, ANGPTL4, CDKN1A,
HSPA1A, GSTP1, PMAIP1, IFNA2, DDIT3, ERCC2, EGR2, TNFSF10, MYC, KDR, ATM, CDKN2A, ESR1, SCARF2, NFE2L2, PTPRN2, IL1RN, BIRC5, MBL2, ABCB4, IRF4, BAX, SKP2, TTLL12, PPP3CA,
POU2F2, NFKBIA, NFKB1, BBC3, CCL5, CASP8, AKT1, HRAS, ERBB2, PRKDC, TNF, CXCL8, PDGFRB, NEK4, BNIP3, DUSP23, DIABLO, HIF1A, IGF2, OSGEP, DKK1, MAPK14, IRS1, CCAR1, MAPK1,
CYP2C19, CASP3, TOP2B, ALOX12, TNFRSF10A, SLC31A1, CASP6, WRN, GHR, CBL, IL6, ABCC6, CDK1, PINK1, PRKD3, LTK, PPARD, NPM1, SLC22A8, BCL2, BECN1, HSF1, EIF2S1, NFKBIB, MDM2,
HSPA5, VEGFA, RB1, BCL2L11, ICAM1, IL17RD, POLR2A, NCR1, DUSP13B, UPP1, STK31, ACE, AHR, EPHX1, STK4, CYP19A1, IL2, NEIL3, ABCC4, CFLAR, CASP7, CDKN1B, CDK2, NFKB2, CASP9,
BAK1, PPP4R1, AKR1B10, DPYD, MERTK, F3, CYP24A1, CCNB1, ERCC4, ITGB3, CYCS, CETP, EXO1, HUS1, BCL2L1, CTNNB1, WEE1, ABCC2, TNFRSF10B, TLR4, EGF, EIF4EBP1, WNK1, SRD5A2, PPIA,
IFNGR2, HCLS1, ATF3, CASP12, BID, NAT1, BMPR1B, CDC6, APOB, CCL8, FANCD2, FMO3, PLAUR, CTSB, HSPB1, MAPK3, MTHFR, MAP2K1, CCND1, PSMB5

Link: http://ctdbase.org/detail.go?type=chem&acc=C400082
